rno-miR-34c-5p
Rattus norvegicus, miRDB v6.0

Method: targets predicted by MirTarget, scored from 50 to 100; a score above 80 is most likely real

Predicted targets, score 80 to 90 (66):
- Adgrg2 (adhesion G protein-coupled receptor G2)
- Ahcyl2 (adenosylhomocysteinase-like 2)
- Asic2 (acid sensing ion channel subunit 2)
- Astn1 (astrotactin 1)
- Baalc (BAALC binder of MAP3K1 and KLF4)
- Bdkrb2 (bradykinin receptor B2)
- Bmp3 (bone morphogenetic protein 3)
- Bnc2 (basonuclin zinc finger protein 2)
- C15h8orf58 (similar to human chromosome 8 open reading frame 58)
- Calcr (calcitonin receptor)
- Ccne2 (cyclin E2)
- Cntn2 (contactin 2)
- Crkl (CRK like proto-oncogene, adaptor protein)
- Ctnnd2 (catenin delta 2)
- Dcx (doublecortin)
- Dgkz (diacylglycerol kinase zeta)
- Dpp3 (dipeptidylpeptidase 3)
- Edn2 (endothelin 2)
- Elmod1 (ELMO domain containing 1)
- Eml5 (EMAP like 5)
- F13b (coagulation factor XIII B chain)
- Fam107a (family with sequence similarity 107, member A)
- Fam167a (family with sequence similarity 167, member A)
- Fbxo30 (F-box protein 30)
- Frk (fyn-related Src family tyrosine kinase)
- Gpr165 (G protein-coupled receptor 165)
- Ing5 (inhibitor of growth family, member 5)
- Kcna6 (potassium voltage-gated channel subfamily A member 6)
- Kidins220 (kinase D-interacting substrate 220)
- Lhx2 (LIM homeobox 2)
- Map2k1 (mitogen activated protein kinase kinase 1)
- Mex3c (mex-3 RNA binding family member C)
- Mgat4a (alpha-1,3-mannosyl-glycoprotein 4-beta-N-acetylglucosaminyltransferase A)
- Mycn (MYCN proto-oncogene, bHLH transcription factor)
- Nectin1 (nectin cell adhesion molecule 1)
- Nrip3 (nuclear receptor interacting protein 3)
- Olig3 (oligodendrocyte transcription factor 3)
- Pdgfra (platelet derived growth factor receptor alpha)
- Plod1 (procollagen-lysine, 2-oxoglutarate 5-dioxygenase 1)
- Pnoc (prepronociceptin)
- Ppfia1 (PPFI scaffold protein A1)
- Ppp2r3a (protein phosphatase 2, regulatory subunit B'', alpha)
- Prtg (protogenin)
- Ptpn4 (protein tyrosine phosphatase, non-receptor type 4)
- Rap1gds1 (Rap1 GTPase-GDP dissociation stimulator 1)
- Rgs9 (regulator of G-protein signaling 9)
- Rtn4rl1 (reticulon 4 receptor-like 1)
- Sack1h (scaffolding CK1 anchoring protein H)
- Sar1a (secretion associated, Ras related GTPase 1A)
- Scd (stearoyl-CoA desaturase)
- Sft2d2 (SFT2 domain containing 2)
- Shkbp1 (Sh3kbp1 binding protein 1)
- Slc25a54 (solute carrier family 25, member 54)
- Slc44a2 (solute carrier family 44 member 2)
- Slc6a1 (solute carrier family 6 member 1)
- Snx15 (sorting nexin 15)
- Strn3 (striatin 3)
- Taf5 (TATA-box binding protein associated factor 5)
- Ubp1 (upstream binding protein 1)
- Ucn2 (urocortin 2)
- Usf1 (upstream transcription factor 1)
- Vat1 (vesicle amine transport 1)
- Xpo5 (exportin 5)
- Zfp281 (zinc finger protein 281)
- Zfp644 (zinc finger protein 644)
- Zic5 (Zic family zinc finger 5)

Predicted targets, score 90 to 100 (26):
Agtrap Akap6 Ap1s2 Arhgap1 Camta1 Capn5 Daam1 Fam76a Fgd6 Gmfb Grem2 Htr2c Kitlg Letm2 Nav3 Notch1 Pacs1 Ppp1r11 Rras Slc35g2 Tbl1xr1 Tmem79 Ttc19 Ubl4a Vamp2
Zmym4

Transcript models since retired from RefSeq, score 80 or more (2):
- NM_001009424
- NM_001108175
